Organism: Mus musculus
Source: Alliance of Genome Resources disease annotations
Evidence codes: IEA electronic annotation; TAS traceable author statement

Associated genes (2):
- Foxo3 (forkhead box O3): implicated, TAS (Foxo3<mommeR1>) PMID:21347845
- Smad2 (SMAD family member 2): implicated via orthology, IEA based on SMAD2 (Hsa)

Disease: dermoid cyst of ovary
A dermoid cyst that is located in the ovary.
Identifier: DOID:5117
Synonyms: dermoid cyst; ovarian dermoid cyst; ovarian teratoma
Parent terms: is a ovarian benign neoplasm; is a dermoid cyst
